Kdm3a (lysine (K)-specific demethylase 3A) (part 1 of 2)
Mus musculus, TFLink, small- and large-scale evidence

Targets (3942):
Nop2, Gar1, Rpl30, Iigp1c, Srp14, Naa25, Ahdc1, Pih1d2, Mapre3, Tmem203, A130057D12Rik, Mrrf, Tmed5, Cenpo, Ippk, Slc25a40, Atxn7, Aig1, Exoc5, Fhip2a, Gpbp1l1, Acy3, Klf10, Birc5, Cyb5r1,
Psat1, Apobec1, Dvl2, Zkscan6, Srrm1, Gm10715, Odc1, Pwwp2b, Mapda, Gatb, Mov10, Inpp5k, Hmgcl, Rom1, Gapvd1, Skp2, Mcm4, Eny2, Ghitm, Flt3l, Rnft1, Mucl2, Tysnd1, Vwa8, Vcan,
Galk1, Pole2, Ndufb5, Elmod2, Zfp9, Nnt, Zfp706, Dbi, Twf2, Smn1, Foxo3, Sil1, Prpf38b, Fbxl20, Pink1, Sdad1, Rmdn3, Comt, Chchd4, Ndufs4, Dcun1d1, Sdccag8, Gss, Snx9, Ppt2,
Nipbl, Ppp1r11, Ppp1r12b, Zc3hav1, Hnrnpa1, Uap1l1, Sp3, Kctd18, Med24, 2210418O10Rik, Tdg, Prkaa1, Fis1, Usp45, Armc6, Vamp1, Incenp, Psmb5, A330017A19Rik, Zranb2, Wnk4, Itgb3bp, Sgk2, Tbp, Gm10719,
Camta2, Irak3, Acbd5, Oxld1, Ppp1r35, Aco2, Cog5, Xrn2, Cebpd, Sec61g, Tubgcp6, Ebf3, Gm14401, Sec61b, Gpc2, Acsl1, Ciao2b, Sgk1, Sub1, Lgals8, Rxrg, Smarcc2, Polr2j, Zfp668, Ccdc107,
Atrnl1, Usp28, Pdia4, Crebl2, Ap4m1, Rad9b, Chaf1b, Gmpr2, Ubl4a, Kpna1, Mrpl10, Pik3r1, Ctu1, Mtmr14, Tent4a, Ccdc15, Trip12, Pus3, Atp5mc3, Plekhh2, Pnpla3, Dnajb11, Mrpl40, Krr1, Kbtbd3,
Gna11, Kiaa0100, Gtf2a1, Tcf25, Tspo, Mblac1, Kbtbd7, Uhrf2, E4f1, Hsd3b7, Zkscan1, Xpnpep3, Rpl13a, Neil1, Lsm11, Urb2, Pum3, Zfp809, Gm10644, Cluh, A730061H03Rik, Tacc3, Dstyk, Stub1, Slc35b4,
Nabp1, Map3k10, Ctnna3, Haus6, Man1b1, Aldh9a1, Sgo1, Zfp524, Dync2h1, Arrdc3, Wdr89, Ints6, Camk2d, Ccdc50, Napg, Gdi1, Crebzf, Psma7, Zfand3, Letm2, Scfd2, Rpl5, Mcm3ap, Helq, Bhlhe40,
Carinh, Ano6, Nrp1, Tmco1, Tdrd3, Ldb1, Sec16a, Klhl24, Gm43552, Pnrc2, Ifitm2, Dennd4a, Ap3s2, Csnk2b, Polr2a, Ece2, Set, Hs6st1, Gm21738, Mtnd3, Zfpl1, Clasp1, Slc43a3, Myl12b, Mrpl45,
Wsb1, Troap, Wwox, Fkbp3, Ubtd1, Mrps17, Entpd6, Aco1, Tle1, Natd1, Rpl41, Vamp4, Cdadc1, Cisd2, Zhx1, Ubl7, Rnf38, Dnajb2, Mcph1, Hdgf, Mtfr2, Otud4, Zmym5, Hnrnpll, Satb2,
Txndc11, Polr3b, Gm26965, Sdc4, Mbd6, Cpsf7, Atraid, Trmt2a, Rfc1, Sco2, Efna5, 1500011B03Rik, Agpat4, Pcdh9, Sfxn2, Gls2, Rnf150, Atp2b4, Ccdc57, Pbld2, Ppm1a, Aqp7, Atf7ip, Gorab, Ubald1,
Trit1, Gm43302, Myo19, Hagh, Mutyh, Ro60, Mat2a, Cops3, Zfp451, Zfp292, Serpini1, Pdgfra, Rpp14, Pdcd11, Ubp1, Tmem184b, Azin1, Efcab7, Trim50, Zfand5, Hdhd3, Faap100, Naa50, Gls, Daxx,
Mpp2, Tbc1d32, Stn1, Dcakd, Telo2, Bms1, Gbp7, Dlgap4, Adam19, Serpine1, Mapkapk5, Nampt, Oxr1, Sltm, Mrpl58, Ran, Glg1, Hilpda, Btf3l4, Zfp719, Zfp236, Odr4, Ep400, Zkscan5, Mllt10,
Mogs, Cnbd2, Tax1bp1, Morc3, Crk, Mad2l2, Rnf25, Hist1h2ap, Fbxw7, Tsnax, Dffb, Ppox, Mrpl50, H2ac18, Zranb3, Hmgb1, Vta1, Smchd1, Napa, Rab5a, Nktr, Marcksl1, Tmem222, Enc1, Arhgap25,
Zbtb43, Znrf2, Saxo2, Timm21, Commd3, Fam76a, Smc2, Acot13, Arid4a, Cmtr2, Cdan1, Fabp5, Polr1d, Dus1l, G3bp1, Cox14, Snx15, Dlc1, Zfp426, Atp2b1, Sptbn4, Nudt18, Fam131a, Vps72, Slx4ip,
Tbk1, Lrrc59, Pcolce2, Pdp1, Thap4, Nrep, Clk2, Nsun2, Ift88, Supv3l1, Tbc1d17, Tmf1, P4htm, Nudt9, Slamf6, Srsf11, Vps26c, Cdc20, Ptp4a1, Cdk2ap1, Rpl13, Osbpl3, Slc38a7, Pbx2, Ankrd40cl,
Tmco4, Atp2a2, Sfpq, Tmem126a, Irgq, Aaas, Myorg, Usp16, Eapp, Pet117, Slc35e1, Fars2, Yap1, BC049762, Lasp1, Wdr18, Ark2n, Retreg3, Fam149b, Dnajc13, Hps3, Tomm22, Qng1, Phospho1, Best1,
Sod2, Cacna1c, Ankrd39, Cdk5rap2, Rab5if, Prune2, Aldh18a1, Bicd2, Ypel5, Lipt2, Chtf8, Hspa14, Asph, Zup1, Itpa, Bhlhe41, Yme1l1, Ankrd13c, 9530068E07Rik, Peds1, Hltf, Api5, Tti1, Zfp260, Tyw1,
Ccn2, Map3k11, Zfp326, Calcoco1, Fdxacb1, Ppp6r1, Relch, Trappc11, Commd5, Fstl1, Lrrc41, Elf2, Mzt2, Sult5a1, Ctns, Flcn, Gmfb, Ik, Znrf3, Hsp90b1, Tceanc2, Psmb3, Rab21, Zfp184, Polr3g,
Rps19, C1rl, Chmp6, Khdc4, Las1l, Zbtb37, Gm43517, Ncln, Cul5, Zzz3, Erlec1, Pitpnm1, Idi1, Map3k14, Ehd4, Pfas, Fbh1, Ank3, Syncrip, Adamts12, Ift172, Pi4kb, Lats1, H2ac8, Proser1,
Plgrkt, Mapk1ip1, Vcpip1, Stom, Pfdn5, Lnpk, Atp23, Med13, Hsph1, 4930507D05Rik, Ccdc174, Gtf2h1, Dnaaf10, Tbpl1, Prr3, Thumpd1, Gsk3a, Ank1, Aasdhppt, Cldn12, Pola1, Usp34, Ccdc9b, Erc1, Dnaja3,
Scd4, Hax1, Mrpl51, Dcaf13, Ppp4r3a, Txn2, Lmbrd2, Prpf8, Mrpl54, Rdh10, Wtap, Haus2, Sympk, H2ac22, Tdp2, Ctdsp2, Pheta1, Bloc1s3, H2ac20, Atp6v1c1, Usp39, Rnf217, 6820408C15Rik, Gid4, Ddx59,
Lrrc46, Snx27, Nr6a1, Dnpep, Golga3, Mt2, Ddx50, Sfswap, Etfdh, Plaat3, Cog8, Mtg1, Prkar1b, Elavl1, Uqcc3, Cul2, Adamtsl4, Slc10a3, Ywhae, Hnrnpk, Dnajb9, Gm10722, Adsl, Vps8, H2bc9,
Tmbim1, Soat2, Armh1, Pigc, Mid1, Scaf8, Hivep2, Nod1, Ttll4, Tmem168, Fam193a, Rprd2, Golga7, Neu1, Rrm1, Itln1, Dzip3, Synj1, Mrpl11, Rrp36, Gfod1, Crtc2, Rbm48, Tbc1d22a, Ntn3,
Ldha, Trafd1, Cpeb2, Endov, Cnnm2, Vps35, Msh6, Ppp1r15a, Smndc1, Ing2, H2ac12, Tcf12, Tbc1d12, Kras, Arhgef12, Ubap1, Gosr2, Amdhd1, Casc3, Mrtfb, Rspry1, Poldip3, Pnpla8, Clk4, Timm13,
Fhip1b, Aurka, Gm42957, Coa6, Ddx17, Mtdh, Ufd1, Galntl5, Zc3h18, Ctbp1, Ldlrad3, Atxn2, Fbxw11, Pcnx3, Cntrl, Erlin1, Zfp248, Prpf3, Chmp7, Pde10a, Mx2, Camp, Repin1, Zfp623, Arfgap2,
Hlf, Wdfy2, Cct4, Tlcd2, Acoxl, Dlat, Sos2, Nif3l1, Lrig1, Noa1, Tom1, 1110004F10Rik, Ubr5, Rab40c, Timm50, Gsk3b, Slf1, Ap3m1, Sclt1, Egr1, Alad, Fxn, Yif1a, Dcaf17, Rdm1,
Leprotl1, Pfdn2, Fbxo48, Ptch1, Thumpd3, Ncbp1, Dph5, Esco1, Ankib1, Fam162a, Tmem165, Tigar, Mrps33, Aamdc, Rhob, Dbf4, Polr1b, Lnx2, Atg16l1, Fbxo31, Mrpl12, Tbc1d13, Cspp1, Unk, Zcwpw1,
Cth, Polr1has, Ppp3ca, Ints10, Bud31, Zzef1, Efemp2, Snrnp40, Eogt, Rnf168, Slc35b1, Trpc4ap, Snx5, Ppan, Cenpk, Rps6kb2, Csnk2a1, Alg3, Arrb1, Ipo7, Fas, Cdca2, Ahsa2, Ino80, Ism2,
Ptpn4, Cfap210, Kansl2, Id1, Ccdc93, Zwilch, Vgll4, Slmap, Pigf, Enpep, Rexo4, Gm28919, Cish, Scd3, Psmd2, Afg3l2, Adck5, Tmem88, Tsga10, Rbm33, Mettl4, Sphk2, Polr1h, Zfp1006, Hcar2,
Eprs1, Cdnf, Tbc1d23, Fkbp15, Mrps9, Mvd, Vdac2, Tnrc6b, Cops8, Mapre2, Zfp87, Dhps, Clcn6, Suclg1, Marchf8, Slc30a1, Scand1, Tmem33, Naxd, Vps26a, H4c1, Mettl25b, Znhit2, Galnt9, Edrf1,
Ccdc170, Eif3f, Sec61a1, Ubald2, Dido1, Scp2, Klhl18, Yrdc, Nhlrc3, Znhit6, Pex5, Fubp3, 4930544D05Rik, Nudt1, Rpl18, Rpl22, Pex11a, Hnrnpm, Ralgapa1, Zfp655, Cited2, Rpl22l1, Gm21992, Lrit1, Dhx29,
Tbx18, Actb, Rtn4, Susd6, B3galnt2, Pcnp, Cage1, Tra2b, Zfp646, Laptm4b, Rce1, Eef1b2, Pdhx, Zdhhc4, Zfyve19, Rchy1, Rpa3, Aloxe3, Abce1, Neurl2, Hexim2, Shb, Gaa, Napepld, Ticam1,
Mnd1, Cyth1, Ppp1r7, N4bp2, Tmub2, Son, Ostc, Mcts2, Coq9, Wwtr1, Prepl, Rcbtb1, Kansl1, Jak3, Lrriq3, Acin1, Cdca4, Dnajb4, Xpo1, Txndc16, Hnrnpu, Cdc40, Arsk, Epo, Rab13,
Alyref, Vps51, Trmu, Bud13, Dpf1, Gapdh, Ociad1, Ttc13, Cdk1, Mthfr, Rheb, Nmbr, Gtf2ird2, Dok2, Pkp4, R3hdm2, Stoml2, Gpd1l, Tmem129, Pelo, Exoc1, Pkn2, Cdk12, Slbp, Ndufa10,
Senp5, Mettl14, Ralbp1, Arhgap12, Setd1a, Rfx3, Pop7, Prcc, Rpl14, Col6a3, Eef2, Adcy6, Fam53b, Snx1, Btrc, Mrpl33, Clip4, Opa3, Rsf1, Ddx3y, Hook2, D3Ertd751e, Zfp975, Zscan12, Tuba1b,
Slc2a9, Pex1, Nfkb2, Uqcc4, Map9, Ccp110, Nek9, Zfp41, Chp1, Mrpl53, Sepsecs, Ecsit, Zc3h11a, Magoh, Cdk7, Gtf2h5, Rnf135, Eya1, Psmb9, Gabpa, Coro1b, Pitpnb, Dync1h1, Tcim, Ndufv3,
Dhrs13, Txnl4b, Fam234a, Gnb2, Dcph1, Gps2, Cdc26, Ppp1r21, Nfx1, Ppp1r3c, Phip, Acaa1a, 2310033P09Rik, Blvrb, Yars1, Ms4a13, Atp5mc1, Epg5, Prkrip1, Dusp1, Rab34, Cep57, Rrp15, Fzd3, Erh,
Tspan4, Rcc1l, Clk1, Ing4, Kcng1, Crem, Flvcr1, Gdi2, Rnf145, Bag4, Pde4b, Sgsm2, Spred1, Gucd1, Slc33a2, Rmc1, Slc6a17, Atf3, Retn, Prrg1, Cpap, Dock10, Atp1b3, Gins1, Exosc8,
Pias1, Akt2, Pde8a, Srrm2, Supt6, Hira, Dnajc11, Ptpn23, Ovca2, Eif4e, Tmem87a, Mga, Btbd8, Birc6, Mrpl15, Lsm1, Nit1, Cyp4b1, Bst2, Zfp157, Adprh, Kif5c, Slc71a2, Dhx40, Tmem38a,
Vps13b, Pdk2, Tmem161a, Rpp38, S100a13, Slc35b3, Zfp110, Stap2, Dpagt1, Mtf1, Pabpc1, Osbpl11, Mmgt2, Nmt2, C2cd2, Pitrm1, Sec23b, Lpp, Nfrkb, Rwdd1, Tle6, Rpp30, Hipk1, Rela, Mlh1,
Mdh2, Afg2a, Emx2, Mkks, Brap, Pdcd10, Eef1d, Cetn4, Rab2b, Nisch, Pa2g4, Spata6l, Ccdc47, Tnrc6c, Zfp365, Rps10, Casz1, Zdhhc6, Pld1, Snx18, Rab11fip3, Mtrex, Rab40b, Eya4, Etfa,
Vcf1, Tmem63a, Nsfl1c, Rpl7, Lman2, Aldh3b3, Mrpl19, Kdelr3, Cplane1, Spred2, Arfgap1, Rsrc2, Cdip1, Efr3a, Hspbap1, Rap1gds1, Gpat3, Tex261, Socs3, Stx16, Oxct1, Zscan22, Luc7l, Insr, Zcchc2,
Ywhaq, Ppp1r8, Cstf2t, Vdac1, Fus, Thap1, Rbck1, Iba57, Top3a, Afmid, Orai3, Sfi1, Zfpm2, Cycs, Scaf11, Atp6v1a, Rpl35a, Ankrd26, Dvl1, Kifc1, H2bc3, Pknox1, Camkmt, Sbds, Msl2,
Prkcsh, Septin2, Ube3a, Rnf2, Prdx3, Setd7, Mcts1, Rps8, Spag7, Polg2, Tmem11, Spcs3, Slc36a4, Dazap1, Prpf31, Cs, Glud1, Micos13, Hsp90ab1, Traip, Cntfr, Sertad2, Nudt8, Nolc1, Yars2,
Tmem223, Sgpl1, Klf16, Runx2, Ube2g1, Ddhd2, Msrb3, Pik3r3, Ifnar1, Cnot9, Pus1, Eif6, Zbtb26, Mrpl18, Tapt1, Cmc1, Serbp1, Fbrsl1, Ube2s, Nphp3, Pde4dip, Serinc3, Tmbim4, Tmem135, Efcab14,
Pum2, Atad2b, Decr1, Kif3c, Zfp91, Tmem150a, Pole3, Clcn7, Wnt4, Zfp36l2, Synrg, Ube2q1, Cdkn2b, Ikzf5, Plin4, Hjurp, Anapc5, Cyb5d1, Zc3h12a, Slc5a6, Nop56, Smc3, Med27, Mkrn1, Fam220a,
Cmtr1, Tnfaip1, Lrig2, Cmc2, Adamts6, Rbbp4, Chd3, Pdxp, Spata31e2, Clcnkb, Nr4a1, Ccdc117, Rufy1, Hnrnph1, Akr1b1, Rprd1b, Ppm1f, Sf3b4, Gtf3c2, E2f3, Nfu1, Opa1, A730049H05Rik, Sdha, Oser1,
Cdc50a, Ncdn, Entpd7, Vps53, Negr1, Becn1, Ccnl1, Ccnt1, Adss2, Tmem91, Pals2, Hoxb7, Niban2, Gata3, Ttc41, Pbrm1, Mapk8ip2, Ubn2, Pnrc1, Utp4, Ddx42, Slc68a1, Hspa4, Zyx, Tmem127,
Pmp22, Plpp5, Gm21719, Rpl38, Atp11a, Cln8, Rps5, Kpna6, Ugt1a6a, Tuba1c, Prpf4, Ankrd16, Cfap20, Pafah1b1, Ppp2r1a, Ivd, Ntmt1, Cdk20, Cdc45, Sar1a, Ewsr1, Ermp1, Shank3, Nr2f1, 4933430I17Rik,
Heca, Tmem198b, Abcf1, Lrrc75a, Eva1c, Cdc42ep4, Ankrd24, Btaf1, Eef1akmt4, Poglut2, Strn3, Ppm1g, Tfeb, Smyd3, Dars2, Psmg1, Asap1, Atpsckmt, Eif2b2, Ncaph, Ascc1, Map3k5, Trim59, Tmem161b, Dtwd1,
Nmnat1, Ube2b, Zfand2a, Caprin1, Ahcyl1, Rhou, Gm5113, Atf6, Dph1, Brd9, Otud5, Primpol, Zfp146, Capns1, Agk, Ptges, Man2c1, Spry2, Bfar, Tra2a, Ppp4r1, Tsen34, Cpeb3, Erap1, Kntc1,
Dnaaf5, Zfp467, Chst2, Coq8b, Copg1, Snrpe, Zyg11b, Harbi1, Ttc21b, Mblac2, Kbtbd6, Mon1b, Xpot, Ppig, Abt1, Inca1, Smim1, R3hcc1l, Ano10, Zfp35, Prrg2, Inhca, Eif2s2, Ap2s1, Kctd7,
Fbxo30, Scrib, Pdia3, Alg1, Itgb1bp1, Trim41, Shc1, Pold4, Brix1, Srd5a1, Usp12, Utp3, Plin2, Nt5c2, Mix23, Ythdf3, Ube2v2, Foxj3, Dctn2, Rer1, Cab39, Pex11g, Msantd3, Atad2, Rab14,
Pask, Fbxl18, Slc66a2, Cep20, Xrra1, Dennd10, Ehmt2, Nek4, Tgfbr3, Plbd1, Zer1, Btbd9, Alg5, Sp1, Lgals9, Mfsd11, Itprip, Lysmd1, Tmem240, Caprin2, Bet1, Fetub, Ccdc126, Noazfp, Fam216a,
Slc41a1, Fam76b, Zfp84, Nudt3, Agbl5, Snx14, Selenot, Gid8, Ablim1, Shox2, Dscc1, Alg14, Depdc5, Aplp2, Pip4p1, Foxf1, Ndufv2, Ptpn14, Snx21, Ift38, Wrnip1, Kifc2, Psma5, Ilf3, 3110001I22Rik,
Lrrc8a, Rmi1, Slk, Tbc1d1, Shoc2, Ap1m1, Dmxl1, Csgalnact1, Ano4, Gm9903, Ctc1, Ogg1, Dyrk1b, Emsy, Samd14, Carm1, Bcl2l13, Lta4h, Mtco2, Mrpl34, Tfcp2, Cct5, Rcan1, Rpl37, Mxd4,
Gm29609, Nmt1, Hsd17b12, Col4a2, Wdr33, Pex12, Adcy7, Pcgf1, Sh3bp5l, Gcc1, Tmem43, Cpt1c, Zfp367, Tinf2, Rbm25, Pdcd2l, Zdhhc17, Gnai3, Mapk1, Taf5, Pcx, Ppargc1a, Ube2f, Pnpla2, Eif4a1,
Ilk, Gjc1, Tex14, Ttbk2, Esf1, Mindy1, Zdhhc7, Snx12, Aasdh, Ccne2, Prrc2a, Ndufb9, Nedd8, Lrrc24, Tmem147, Slc3a2, Gspt1, Sun2, Dmxl2, Bysl, Stk38l, Xpnpep1, Riox2, Zfp958, G0s2,
Ift140, Ap3b1, Tmem63b, Matn2, Vegfa, Ark2c, Synpo, Vamp3, Tmem243, Slc25a12, Ice1, Smim13, Dus4l, Sema3c, Rab11b, Prcp, Mrpl24, Baalc, Wdr90, Nup54, Tnks, Bmper, Ccni, Rasal2, Lmbrd1,
Mrpl44, Egr2, Rasgrf1, Kmt2d, Max, Tpst2, Armc1, Stam, Nip7, Cfap126, Sacs, Lcmt2, Lamtor1, Ccdc137, Lrrc58, Smim30, Rbm4b, D16Ertd472e, Hspd1, Slc7a1, Canx, Pm20d2, Map4k5, Tmcc3, Slc39a9,
Nkapd1, Arl10, Fam13a, Eif3a, Zcchc7, Tnk2, Romo1, Mmachc, Extl2, Uso1, A930002H24Rik, Cyp2u1, Pecr, Adcy10, H2ac7, Fignl1, Rbm7, Dcaf12, Pafah2, Cox7a2, Ap2m1, Rpl15, H2bc21, Usp8, Prdm15,
Gcnt2, Dolk, Chmp1b2, Dop1b, Top1, Kat5, Paics, Zfp617, Emc7, Erp29, Pspc1, Mau2, Cyrib, Drc3, Arl1, Cdkn2d, Tmem248, Cilk1, Gabarapl2, Gart, Smarcal1, Ppp6r3, Anapc11, Polr3a, Zfp189,
Slc72a1, Arhgap26, Chmp4b, Ndc80, Rrm2b, Gm43720, Rfx1, Wdr45b, Cyp51, Psmg3, Nfkbiz, S100pbp, Mmut, Tcp1, Ddb2, Gpr137, Medag, Pdxdc1, Upk3bl, Mad1l1, Scnm1, Tatdn2, Setx, Nosip, Tyro3,
Rtn3, Lrrc57, Cacybp, Spata4, Sh3bp4, Ndufv1, Rhpn2, Efcab9, Cnot7, Tex2, Lgals1, Tfrc, Arf4, Rabgap1, Rps27a, Slc67a2, Cwc25, Swt1, Phf20, Vpreb1a, Rorb, Gmfg, Akap1, Epm2aip1, Tbrg4,
H3c2, Trrap, Aste1, Dop1a, Snapc3, Upf1, Azi2, Hmg20b, Whamm, Smad7, Rae1, Txn1, Isoc1, Ppwd1, Stx5a, Acer1, Slc35f5, Heatr5b, Alpk1, Gm10717, Ahsa1, Hdgfl2, Lamtor2, Lactb2, Pepf,
Or1o4, Gzf1, Gm5475, R3hdm1, Ap4e1, Stag3, Phc3, Ghr, Cyth3, Aip, Zfat, Wfdc12, Kansl3, Vcf2, Tmem14c, Tent2, Hexim1, Ccng2, Nt5c3, Atp1a1, Stag1, Rbm14, Def8, Gla, Rad1,
Hmgn2, Ints12, Phf12, Blvra, Ntan1, Cc2d1a, Gbp2, Rab44, Lsg1, Pde12, Abitram, Fbxl6, AU040320, Bclaf1, Nsrp1, Mfap1a, Cryz, Adgrb2, Eif4h, Pax3, Gbp4, Pcbp2, St3gal6, Mtnd4, Mybbp1a,
Retsat, Gm29394, Naa60, Ccnd3, Get1, Mocs3, Senp6, Lancl1, Pttg1ip, Zfp516, Ccdc88a, Tmed2, Tpt1, Rbp4, Acadsb, Ankrd13a, Slc8b1, Rnd2, Scfd1, Creb5, Nuf2, Stam2, Mink1, Atp6v0d1, Edc3,
Qtgal, Arf1, Dnaja2, Cmip, Lrrc8b, Ctdspl, Phlpp1, H2ac23, Cep95, Yju2, Wdfy1, Trio, U2surp, Dclre1a, Mff, Clec2d, Il6st, Dap3, Zfp800, Rps15a, Hps6, Inpp1, Tmem68, Slc31a1, Ap1g1,
Zfp518a, Ndufc2, Ndufb3, Arid3b, Slc4a2, Uck1, Atp5f1c, Acat2, Tal1, Cdk13, Naa40, Rapgef6, Il6ra, Cnpy3, Akt1s1, Ppia, Cyb561, Krtcap2, Ubn1, Calm3, Cblb, Pop5, Phf3, Mmp19, Stk36,
Arih1, Rnf7, Csrnp2, Cstdc2, Nudt13, Cox15, Tmem131, Srl, Vapa, Srsf3, Nsun6, Oga, Fbxw9, Rev1, Ythdf2, Srsf7, Plec, Tpm3, Nucks1, Pkn3, Mad2l1, Amdhd2, Atp5mk, Gstm1, Gadd45b,
Rccd1, Coro7, Rcbtb2, Adamts7, Prmt7, Ugt1a6b, Sdhaf2, Wdr12, Zfp954, Kat7, Xntrpc, Rpp21, Il2ra, Brd4, Ywhag, Qtrt2, Cstf1, Kif15, Ncapg, Shisa5, Ythdc1, Chd1, Sf3a3, Mt-Cyb, Nfya,
Ube3c, Atxn1, Zfp280d, Tle4, Zfp263, Desi1, Lonrf3, Tmem175, Wdr38, Ptges3, Glis3, Ptpn2, Raf1, Lmo4, Eif4e2, Hlx, Zbtb7b, Dek, Actr6, Nbeal1, 2010109A12Rik, A630076J17Rik, Gm11168, Slc12a9, Ptcd1,
Rnmt, C1qbp, Josd2, Rps21, Trmt6, Nxph4, Ube2n, C2cd3, Ttc19, Emg1, Tfb2m, Tigd5, Psmd13, Ttll9, Fubp1, Tcf3, Amz2, Cdca8, Psmd11, Ndufb8, Zfp740, Sptan1, Net1, Capza1, Papola,
Nedd1, Itgb1, Tnpo2, Abhd16a, Ipo5, Sik2, Zdhhc16, Slc7a6os, Kat6b, Zfp935, Snx2, Metap1d, Oaz1, Nfyc, Miga2, Eya3, Guf1, Rnf44, Cpox, Commd1, Spice1, Ppp1r12c, Zc3h6, Eif4g2, Rpia,
Krit1, Atl2, Aph1b, Nacc2, Zfp62, Ankhd1, Tmem167, Lzic, Fam135a, Slc25a19, Tmem170b, L3mbtl3, Aurkaip1, Gm16253, Asic3, Trim44, Tomm20, Pcdhgc3, Gk5, Eif2b5, Fpgs, H2bc4, Sprtn, Alkbh2, Dab2ip,
Gigyf2, Uxs1, Dcaf11, Usp25, Cdk17, Slc2a4, Emd, Fam168a, Trim46, 4930524J08Rik, Mrps16, Mrpl20, Psme3ip1, Slc16a1, Rbm34, Ncstn, Osbpl1a, Pdzrn3, Pdpr, Sec22c, Rpf2, Brme1, Rgs2, Tubb2a, Ddx46,
Vps29, Pfkfb4, Tsnaxip1, Rnf115, Man1a, Pou6f1, Chd2, Spart, Irf1, Ibtk, Mcfd2, Pes1, Xpo6, Dnajc7, Zfp523, Gm21985, Zmiz1, Ccnc, Swi5, Aup1, Prkab1, Phf5a, Aph1a, Tmem232, Mtch2
